GO term: phosphorelay sensor kinase activity
Species: Nakaseomyces glabratus CBS 138
Database: Gene Ontology annotations
Description: Catalysis of the phosphorylation of a histidine residue in response to detection of an extracellular signal such as a chemical ligand or change in environment, to initiate a change in cell state or activity. The two-component sensor is a histidine kinase that autophosphorylates a histidine residue in its active site. The phosphate is then transferred to an aspartate residue in a downstream response regulator, to trigger a response.
Identifier: GO:0000155
Parent terms: is a protein histidine kinase activity; is a molecular sensor activity
Aspect: molecular function
Evidence codes: IEA electronic annotation

Genes annotated directly (1):
- SLN1 (histidine kinase): enables, IEA
